Organism: Homo sapiens
Source: Probes & Drugs

Targets (17):
- GABRA3 (gamma-aminobutyric acid type A receptor subunit alpha3): potentiator
- GABRG1 (gamma-aminobutyric acid type A receptor subunit gamma1): potentiator
- TSPO (translocator protein): agonist
- GABRA2 (gamma-aminobutyric acid type A receptor subunit alpha2): potentiator
- GABRB2 (gamma-aminobutyric acid type A receptor subunit beta2): potentiator
- GABRE (gamma-aminobutyric acid type A receptor subunit epsilon): potentiator
- GABRR3 (gamma-aminobutyric acid type A receptor subunit rho3): potentiator
- GABRB1 (gamma-aminobutyric acid type A receptor subunit beta1): potentiator
- GABRP (gamma-aminobutyric acid type A receptor subunit pi): potentiator
- GABRG3 (gamma-aminobutyric acid type A receptor subunit gamma3): potentiator
- GABRG2 (gamma-aminobutyric acid type A receptor subunit gamma2): potentiator
- GABRR2 (gamma-aminobutyric acid type A receptor subunit rho2): potentiator
- GABRB3 (gamma-aminobutyric acid type A receptor subunit beta3): potentiator
- GABRR1 (gamma-aminobutyric acid type A receptor subunit rho1): potentiator
- GABRA1 (gamma-aminobutyric acid type A receptor subunit alpha1): potentiator
- GABRD (gamma-aminobutyric acid type A receptor subunit delta): potentiator
- GABRA5 (gamma-aminobutyric acid type A receptor subunit alpha5): potentiator

Compound: FLUDIAZEPAM
